Gene group: Asparaginases (APAS)
Species: Drosophila melanogaster
Database: FlyBase gene groups
Identifier: FBgg0001307
Parent terms: subgroup of Carbon-nitrogen hydrolases of linear amides (CNHLA)

Members (3):
- CG6428 (uncharacterized protein)
- CG7860 (uncharacterized protein)
- CG8526 (uncharacterized protein)
